# LINC01980 (long independently transcribed non-coding RNA 1980)

Organism: Homo sapiens
Source: LncTarD

Positively regulated targets (1):
- GADD45A (growth arrest and DNA damage inducible alpha): Esophagus squamous cell carcinoma, cell proliferation(+);cell growth(+);cell cycle(+);apoptosis process(-);; PMID 30935686
